TG(15:0/22:0/18:2(9Z,12Z))
Homo sapiens, Harmonizome dataset HMDB Metabolites of Enzymes

Link: http://www.hmdb.ca/metabolites/HMDB43119
Set type: metabolite
Association: protein-metabolite associations by manual literature curation
Measurement: association by literature curation

Genes (34):
LPL APOB CPT1A LIPE CPT2 PNLIP PNLIPRP2 SLC27A1 PLB1 APOA5 LIPC CETP LIPA MOGAT3 LIPG MOGAT2 APOA4 MTTP CES1 APOE CPT1B PNLIPRP1 CEL DGAT2 APOC3
CD36 DGAT1 PNPLA4 PNPLA3 LIPF P4HB MOGAT1 APOA1 MGLL
